Transcription factor: RARG (retinoic acid receptor gamma)
Species: Homo sapiens
Database: UniBind robust binding sites
Method: ChIP-seq peaks with a well-placed motif match, within 1000 bases of a transcription start site; from most of the collection's experiments

Genes with a site, most supported first (776):
DYNLT4, ENSG00000290041, AL049839.3, RN7SL346P, ENSG00000198106, ENSG00000289029, LINC03146, GRB7, KRT15, GDF15, DTNB, RNU6ATAC38P, AL161937.1, LINC01275, LINC01270, ENSG00000244541, LUCAT1, CAST, TCF7, PITX1-AS1, GFOD1, TRAPPC14, DLC1, ENSG00000253669, PCAT2,
SLC45A4, RXRA, MIR4669, CYSRT1, RNF207, ENSG00000226944, DHRS3, ENSG00000288927, ENSG00000284543, S100A2, ENSG00000289103, ENSG00000228917, ENSG00000227925, ENSG00000258082, LINC01348, LINC00857, SYT8, NAP1L4, ALKBH3-AS1, AC087521.3, SYT12, WSB2, AL121790.2, AC026583.1, ENSG00000258754,
PRSS22, AC003965.2, ENSG00000260851, ANKRD11, ANKRD11-AS2, CORO6, ENSG00000227036, DPP9, TRIP10, GPR108, ENSG00000289845, DMPK, KLK6, KANSL3, AC017002.6, ENSG00000229647, ENSG00000274949, AL158042.1, ENSG00000205622, TMEM40, AC099541.1, ENSG00000174840, AC092418.2, AMOTL2, LINC00885,
ENSG00000289219, ENSG00000250247, ENSG00000248884, SYNPO, PRR7, ENSG00000246334, SERPINB1, FLOT1, ENSG00000272273, ENSG00000231881, LINC02541, UPP1, SRI, KPNA7, ZNF767P, ZNF395, ENSG00000289275, PVT1, PLEC, LCN2, ENDOG, LINC01503, LOC124900275, MFN2, AL096840.2,
AC254633.1, CASP9, ENSG00000283234, PTP4A2, LOC128031832, BTBD19, AHCYL1, OTUD7B, S100A10, FMO9P, AL161640.1, AL732437.1, SNCG, WDR11, WDR11-DT, CHST15, ENSG00000226900, AC090692.3, SLC25A45, CLCF1, ENSG00000256514, AP003419.3, ALDH3B1, ENSG00000260877, RELT,
ENSG00000255239, COX7CP3, TRIM29, GPRC5A, IGFBP6, MDM2, TXNRD1, NRL, AL133313.1, ACYP1, ZC2HC1C, ENSG00000258793, LINC02352, C15orf62, SMAD3, KIF7, SH2B1, AC133550.3, CHD9NB, MT2A, ADGRG1, IST1, ENSG00000279591, CLDN7, ENSG00000262302,
CHD3, AC010761.4, LOC100287808, PCGF2, NR1D1, RARA, CUEDC1, LINC01978, AC027449.1, ENSG00000267174, AXL, ENSG00000278999, BABAM2, RBKS, EVA1A-AS, SLC20A1, ENSG00000237753, GPR39, Y_RNA, CTSA, NEURL2, LINC01271, ZNF217, ARFRP1, ZGPAT,
ENSG00000273154, ENSG00000227702, SUN2, BHLHE40, ALS2CL, ENSG00000285685, DNASE1L3, ENSG00000240766, DZIP1L, ENSG00000240875, LEKR1, SKIL, ENSG00000224614, TILRLS, AC005355.1, MACROH2A1, AC026691.1, CTNNA1, CTNNA1-AS1, DIAPH1, LINC01932, RAPGEF5, CDK13, ENSG00000259826, HUS1,
MET, HR, HRURF, REEP4, AC105046.2, LINC00536, LRATD2, ENSG00000253438, TMEM8B, HINT2, AL133477.3, GSN, AL513122.2, ENSG00000236643, RABEPK, AL353803.4, RNF224, AL592164.2, RNF223, CDK11B, FO704657.1, KCNAB2, ACOT7, PARK7, ENO1,
ENO1-AS1, CROCCP2, SLC66A1, AKR7A2, LOC107984928, PAQR7, MAP3K6, AC092265.1, TINAGL1, ENSG00000229167, SMIM12, STK40, MIR6732, EFCAB14, ENSG00000237352, AC099791.3, PGM1, BCAR3, F3, ENSG00000288736, AL683887.1, RBM15, RBM15-AS1, LINC02868, SPRR1B,
S100A16, S100A14, BCAN-AS2, CFAP45, MIR4259, ENSG00000287040, TAGLN2, AL592295.4, AL592295.5, MPC2, DCAF6, TIPRL, KDM5B, SNRPE, AL592146.1, NUAK2, ENSG00000237074, ATF3, DUSP10, CAPN2, WDR26, ACBD3, AL513303.1, CALML3, ENSG00000205488,
USP6NL, USP6NL-AS1, ENSG00000289920, VIM, OTUD1, AL512603.2, ENSG00000279029, NRP1, PALD1, BMPR1A, AC067750.1, ADIRF, SHLD2, GLUD1, SLC25A28, ENSG00000260475, CTBP2, AL157888.1, FANK1, MIR210, MIR210HG, SLC67A1, PHLDA2, CAVIN3, SMPD1,
DENND2B, WEE1, ENSG00000289518, LOC124902629, ENSG00000289919, AC124276.1, TCP11L1, ABTB2, FJX1, RPS6KA4, CDC42BPG, NEAT1, ENSG00000278144, ENSG00000290057, TALAM1, RAB1B, ENSG00000254762, RIN1, TOP6BL, SPTBN2, ALDH3B2, ENSG00000259854, PDE2A, PDE2A-AS1, P2RY6,
MPZL2, ENSG00000280032, USP2-AS1, TLCD5, LINC02098, PRDM10, PRDM10-DT, AC005865.2, ENSG00000291189, ENSG00000256969, SCNN1A, LTBR, MIR200C, MIR200CHG, GABARAPL1, AC022509.3, FGD4, ENSG00000273015, SCAF11, ENSG00000289046, RPAP3, ENSG00000257433, LARP4, SMAGP, ZC3H10,
LOC390332, STAT6, AC073530.1, LOC105369908, AC138123.1, MIR5700, LINC02453, NT5DC3, ENSG00000257327, ATP2A2, ENSG00000289311, VHRT, MAP1LC3B2, GCN1, AC084018.1, AC084018.2, ENSG00000280138, KMT5A, UBC, MIR5188, IFT88, LOC105370103, MIPEP, PCOTH, CPAP,
LINC00365, ENSG00000229473, WDFY2, KLF12, CARS2, UPF3A, METTL3, TRD-AS1, CDKN3, PLEKHG3, ENSG00000289290, ACTN1, MAP3K9, PPP1R13B, PPP1R13B-DT, AL512356.4, CYFIP1, DNAJC17, ZFYVE19, CCNDBP1, AC068724.1, LOC124903478, LOC124900354, MINDY2, MINDY2-DT,
ENSG00000273721, DENND4A, CYP1A1, COX5A, AC104758.2, ENSG00000270919, MIR5572, RNU7-195P, MIR9-3HG, AC106028.2, AC106028.4, MEF2A, GFER, TNFRSF12A, CLDN6, GLIS2, LITAF, ARHGAP17, ENSG00000260714, ALDOA, AC093512.1, AC009088.3, CHD9, MIR3935, LOC388282,
AC010542.2, RNA5SP429, ENSG00000260156, AC009120.5, AC009053.2, PDPR2P, GLG1, GSE1, CLMB, MAP1LC3B, AC126696.1, SLC7A5, PFN1, PITPNM3, SLC16A13, ACADVL, DLG4, ELP5, CTDNEP1, YBX2, ENSG00000214999, ALDH3A1, TNFAIP1, IFT20, ENSG00000266535,
RFFL, MLLT6, AC006449.2, MIEN1, MIR6884, PLCD3, ACBD4, ENSG00000267446, ENSG00000263293, DLX4, RNU6-450P, SMARCD2, TEX2, DDX5, CEP95, AC006947.1, SOX9, SOX9-AS1, UNC13D, AC087289.5, ST6GALNAC2, SEPTIN9, ENSG00000267737, LOC124900399, BAIAP2,
FASN, AC129510.2, USP14, YES1, AP000894.4, TGIF1, LAMA3, LINC01910, FSTL3, CIRBP, CDKN2D, ZNF44, ZNF563, IQCN, JUND, MIR3188, GATAD2A, MIR6887, CAPNS1, ZFP36, MIR4530, CYP2T1P, EML2-AS1, CCDC9, AC008532.1,
SACK1E, ENSG00000269706, KLK9, KLK10, MYADM, ENSG00000228323, ZNF446, AC012313.7, ZBTB45, SH3YL1, ACP1, LCLAT1, THADA, ENSG00000239332, TTC7A, MCFD2, EPCAM, SERTAD2, LOC105369167, DGUOK-AS1, FHL2, MTLN, PAX8, AC068282.2, GORASP2,
AC068196.1, ITGAV, NAB1, SLC39A10, HSPE1, HSPD1, HSPE1-MOB4, MIR375, CFAP65-AS1, TRIP12, FBXO36, NRSN2-AS1, TRIB3, LOC100289473, GPCPD1, NANP, ZNF337-AS1, HM13-AS1, ID1, ENSG00000289875, ASXL1, SPAG4, SCAND1, ACTR5, MYBL2,
AL118522.1, ZNF335, ENSG00000289895, SULF2, CEBPB, CEBPB-AS1, CTSZ, ENSG00000130703, AL354836.1, OGFR, TPD52L2, ENSG00000268858, ENSG00000288555, AP001442.1, CLDN14-AS1, ENSG00000289221, LINC00112, LINC00479, COMT, MIR4761, TRMT2A, RANBP1, APOBEC3H, LOC730668, LOC124905134,
PIM3, TYMP, HRH1, ENSG00000289130, STT3B, ENSG00000288926, PDCD6IP, PDCD6IP-DT, TRAK1, ARIH2, ARIH2OS, AC096920.1, ENSG00000242849, FOXP1, ENSG00000270562, ZBTB20, AC026341.1, ENSG00000288896, B4GALT4, WDR5B, WDR5B-DT, PARP9, DTX3L, ZNF148, ENSG00000289324,
TPRA1, RPN1, ESYT3, COMMD2, GFM1, B3GNT5, ENSG00000197099, ENSG00000226652, LINC02026, LINC02028, LOC102724877, ENSG00000231770, TM4SF19, ENSG00000273331, MELTF, ENSG00000249673, RBPJ, PRKG2-AS1, ARHGAP24, UBE2D3, ENSG00000246560, SGMS2, CMBL, GOLPH3, ENSG00000272086,
TARS1, ENSG00000249572, LOC124900957, OSMR, ENSG00000249740, AC008964.1, FBXO4, PLK2, LINC02057, LOC105378998, PIK3R1, KGD4, JMY, SSBP2, Metazoa_SRP, GPR150, PCSK1, ENSG00000248966, ARL14EPL, DMXL1, ENSG00000249494, SNCAIP-AS3, ENSG00000248752, LMNB1, MARCHF3,
HINT1, P4HA2, SLC22A4, JADE2, SEC24A, SAR1B, HBEGF, WDR55, PCDH1, ENSG00000241907, NDST1, STK10, ATP6V0E1, STC2, N4BP3, ENSG00000253698, LINC01962, ENSG00000250222, TGILR, TFAP2A-AS2, TFAP2A, RNF39, PRR3, GNL1, PPARD,
FKBP5, ENSG00000288747, ZFAND3, ZFAND3-DT, PTP4A1, AL135905.1, LOC128125822, SCAT8, ME1, Z99289.2, AKAP7, EPM2A, AL023806.1, ENSG00000289851, WTAP, ENSG00000226445, TMEM184A, FOXK1, RPA3, UMAD1, ENSG00000283549, ENSG00000289109, BAZ1B, CLDN4, TECPR1,
BRI3, AC073842.1, TRIM56, ENSG00000228393, TES, ENSG00000279086, CAV2, CAV2-DT, CPA4, LINC-PINT, ZYX, FAM131B-AS2, RP1L1, RHOBTB2, MIR6876, GGH, RDH10-AS1, STAU2-AS1, OSGIN2, YWHAZ, NACA4P, AC068228.3, SACK1A, ENSG00000253258, TMEM65,
TRIB1, CCAT2, NDRG1, ENSG00000280326, SACK1H, IQANK1, MIR4664, SCRIB, RPP25L, IL11RA, TLN1, GBA2, RGP1, ENSG00000289159, SPIN1, LOC124902204, SYK, IPPK, ERCC6L2-AS1, ERCC6L2, TGFBR1, NR4A3, ZNF462, EPB41L4B, DNAJC25,
DNAJC25-GNG10, LRRC37A5P, PHF19, DAB2IP, MIR181A2HG, HSPA5, HSPA5-DT, ZBTB34, SLC2A8, LRSAM1, RPL12, NIBAN2, TOR2A, GOLGA2, SWI5, SLC27A4, GLE1, PTPA, AL161785.2, ENSG00000289000, CEL, NACC2, PHPT1, SAPCD2, EHMT1,
ARRDC1-AS1
